Organism: Homo sapiens
Source: Comparative Toxicogenomics Database

Marker or mechanism genes (51):
- ABRA (actin binding Rho activating protein): PMID 16243910
- ACTC1 (actin alpha cardiac muscle 1): OMIM 613424
- ADRB1 (adrenoceptor beta 1): PMID 9554809
- ADRB2 (adrenoceptor beta 2): PMID 11986409
- ALMS1 (ALMS1 centrosome and basal body associated protein): PMID 22447358
- ATM (ATM serine/threonine kinase): PMID 24358288
- AXIN2 (axin 2): PMID 29394407
- CD27 (CD27 molecule): PMID 12031769
- CD36 (CD36 molecule (CD36 blood group)): PMID 10981864
- CD70 (CD70 molecule): PMID 12031769
- CSRNP1 (cysteine and serine rich nuclear protein 1): PMID 16243910
- CTNNB1 (catenin beta 1): PMID 29394407
- DMD (dystrophin): PMID 11496434
- EGFR (epidermal growth factor receptor): PMID 18599591
- FAS (Fas cell surface death receptor): PMID 17943461
- FASLG (Fas ligand): PMID 17943461
- FASN (fatty acid synthase): PMID 26670611
- GPX1 (glutathione peroxidase 1): PMID 18940188
- HDAC6 (histone deacetylase 6): PMID 35764897
- ITGB1 (integrin subunit beta 1): PMID 11884376
- LMNA (lamin A/C): PMID 10580070, 15996213, 20019332, 21689390
- MYH6 (myosin heavy chain 6): PMID 15998695
- MYH7 (myosin heavy chain 7): PMID 11986409
- NKX2-5 (NK2 homeobox 5): PMID 28973413
- NPPA (natriuretic peptide A): PMID 11986409, 16762803
- NPPB (natriuretic peptide B): PMID 16762803, 18628775
- NR3C2 (nuclear receptor subfamily 3 group C member 2): PMID 21321305
- PSEN1 (presenilin 1): PMID 17186461
- PSEN2 (presenilin 2): PMID 17186461
- RAC1 (Rac family small GTPase 1): PMID 16155095
- RAF1 (Raf-1 proto-oncogene, serine/threonine kinase): PMID 24777450
- RENBP (renin binding protein): PMID 12612874
- SDHA (succinate dehydrogenase complex flavoprotein subunit A): OMIM 613642
- SHBG (sex hormone binding globulin): PMID 25996886
- SIK1 (salt inducible kinase 1): PMID 16243910
- SLC22A5 (solute carrier family 22 member 5): PMID 21641380
- SOD2 (superoxide dismutase 2): PMID 16155095, 21195081
- TCF7L2 (transcription factor 7 like 2): PMID 29394407
- TMPO (thymopoietin): PMID 16247757
- TNFRSF4 (TNF receptor superfamily member 4): PMID 12031769
- TNFRSF8 (TNF receptor superfamily member 8): PMID 12031769
- TNFRSF9 (TNF receptor superfamily member 9): PMID 12031769
- TNFSF4 (TNF superfamily member 4): PMID 12031769
- TNFSF8 (TNF superfamily member 8): PMID 12031769
- TNFSF9 (TNF superfamily member 9): PMID 12031769
- TNNI3 (troponin I3, cardiac type): PMID 15070570
- TNNT2 (troponin T2, cardiac type): PMID 17556660, 19477965
- TTN (titin): PMID 11846417, 17444505, 27869827
- TUBB (tubulin beta class I): PMID 16155095
- UCP1 (uncoupling protein 1): PMID 26670611
- WDR12 (WD repeat domain 12): PMID 25915632

Therapeutic target genes (2):
- CSF3 (colony stimulating factor 3): PMID 17334414
- NPPB (natriuretic peptide B): PMID 16762803, 18628775

Disease: Cardiomyopathy, Dilated
Identifier: MESH:D002311
